Set: MP_ABNORMAL_MYOCARDIAL_FIBER_CURRENTS
Species: Mus musculus
Database: MSigDB 2026.2.Mm, Mammalian Phenotype Ontology
Description: any anomaly in the electrical currents produced by cardiac ion channels, typically measured using whole-cell patch-clamp techniques
Exact source: MP:0020345

Members (9):
- Ryr2 (ryanodine receptor 2, cardiac)
- Hrc (histidine rich calcium binding protein)
- Kcne5 (potassium voltage-gated channel subfamily E regulatory subunit 5)
- Rem1 (rad and gem related GTP binding protein 1)
- Kcne4 (potassium voltage-gated channel, Isk-related subfamily, gene 4)
- Xirp2 (xin actin-binding repeat containing 2)
- Abcc9 (ATP-binding cassette, sub-family C member 9)
- Xirp1 (xin actin-binding repeat containing 1)
- Scn5a (sodium channel, voltage-gated, type V, alpha)
